Organism: Candida albicans SC5314
Source: Gene Ontology annotations
Aspect: cellular component
Evidence codes: IBA biological aspect of ancestor; IEA electronic annotation; ISO sequence orthology

Genes annotated directly (2):
- CAALFM_C104490WA (uncharacterized protein): located in, IEA | is active in, IBA
- CDL1 (Cdl1p): located in, ISO PMID:19745116

Genes annotated directly: located in, IEA (13):
- SAP190
- VPS75
- PAP1 (polynucleotide adenylyltransferase)
- CAALFM_C500150CA (karyopherin alpha)
- CDC14 (phosphoprotein phosphatase)
- CAALFM_C106630WA (chromatin-binding protein)
- DNA2 (bifunctional ATP-dependent DNA helicase/ssDNA endodeoxyribonuclease)
- CAALFM_C112350WA (exosome catalytic subunit)
- RRP6 (exosome nuclease subunit)
- POL30 (proliferating cell nuclear antigen)
- CAALFM_C700250CA (uncharacterized protein)
- CLB2 (B-type cyclin)
- VPS22 (ESCRT-II subunit protein)

Genes annotated directly: is active in, IBA (17):
- BUB3 (Bub3p)
- CAALFM_C106360WA (putative protein kinase)
- CAALFM_C205830CA (Hsp90 cochaperone)
- CAALFM_C208620WA (uncharacterized protein)
- CAALFM_C209180WA (uncharacterized protein)
- CAALFM_C501200WA (ADP-ribose 1''-phosphate phosphatase)
- DCR1 (ribonuclease III)
- FGR3 (Fgr3p)
- NOC2 (mRNA-binding ribosome synthesis protein)
- PSY2 (Psy2p)
- RAD23 (Rad23p)
- RSC9
- SIZ1 (SUMO ligase)
- SLR1 (Slr1p)
- SRP40 (Srp40p)
- TLO16 (Tlo16p)
- TLO5 (Tlo5p)

Further genes annotated to more specific terms (116):
- TAF19 (Taf19p)
- CAALFM_C502620CA (uncharacterized protein)
- PHO23 (Pho23p)
- SIN3 (transcriptional regulator)
- TFB3 (TFIIH/NER complex subunit)
- CAALFM_C302020WA (RNA-binding ribosome biosynthesis protein)
- CAALFM_C104090CA (uncharacterized protein)
- CAALFM_C210680WA (uncharacterized protein)
- CAALFM_C702110WA (uncharacterized protein)
- RPB8 (DNA-directed RNA polymerase core subunit)
- SLD5 (DNA replication protein)
- CAALFM_C405630WA (DNA-directed RNA polymerase II core subunit)
- CAALFM_C601220CA (uncharacterized protein)
- MUD2
- ASH2 (Ash2p)
- HOS1 (histone deacetylase)
- RVB2 (RuvB family ATP-dependent DNA helicase reptin)
- CAALFM_C403040WA (DNA-directed RNA polymerase core subunit)
- CAALFM_CR06780WA (uncharacterized protein)
- CAALFM_C306630WA (uncharacterized protein)
- SWD2 (WD-repeat containing protein)
- HDA1 (histone deacetylase)
- CAALFM_C201490CA (TFIIH/NER complex subunit)
- CAALFM_C505350WA (DNA primase subunit)
- HOS2 (histone deacetylase)
- PSF3 (DNA replication protein)
- TFG1 (transcription factor IIF subunit)
- ORC3 (origin recognition complex subunit 3)
- CAALFM_C208630CA (uncharacterized protein)
- CAALFM_CR09490WA (uncharacterized protein)
- RTF1 (Rtf1p)
- BUR2 (Bur2p)
- YAF9 (Yaf9p)
- CAALFM_CR02970CA (TFIIH/NER complex ATPase/helicase subunit)
- TSM1 (Tsm1p)
- CDC68 (chromatin-remodeling protein)
- CAALFM_C107490CA (DNA-directed DNA polymerase alpha subunit)
- ISC1 (inositol phosphosphingolipid phospholipase)
- SWD1 (COMPASS subunit protein)
- RVB1
- RPO21 (DNA-directed RNA polymerase II subunit RPB1)
- SET1 (histone methyltransferase)
- TAF14 (TATA-binding protein-associated factor)
- SET3 (histone-binding protein)
- IPI3
- KIN28
- RPD31 (histone deacetylase)
- CTR9
- CAALFM_C303150WA (uncharacterized protein)
- CAALFM_C403090WA (transcription initiation factor IIA large subunit)
- SWR1 (chromatin-remodeling protein)
- CAALFM_C101590CA (DNA-directed RNA polymerase II subunit RPB2)
- TFA1 (transcription factor TFIIE subunit)
- CAALFM_C401130CA (uncharacterized protein)
- CAALFM_C403460CA (uncharacterized protein)
- TAF4 (Taf4p)
- PRI2 (DNA primase subunit)
- CDC45 (DNA replication initiation factor)
- CAALFM_C603950CA (uncharacterized protein)
- CAALFM_C110330CA (uncharacterized protein)
- POL1 (DNA-directed DNA polymerase alpha catalytic subunit)
- TOA2 (transcription initiation factor IIA subunit gamma)
- CAALFM_C204130WA (Rpd3L histone deacetylase complex subunit)
- CAALFM_C107810CA (uncharacterized protein)
- CAALFM_C404120CA (TFIIH/NER complex subunit)
- CAALFM_C112820CA (DNA-directed RNA polymerase core subunit)
- CAALFM_C601850WA (uncharacterized protein)
- HTA3 (histone H2AZ)
- ELC1 (elongin C)
- SWC4 (Swc4p)
- CAALFM_C401780CA (uncharacterized protein)
- CAALFM_C603290WA (uncharacterized protein)
- TAF12
- CAALFM_CR03340CA (uncharacterized protein)
- RPO26 (DNA-directed RNA polymerase core subunit)
- CAALFM_C306550CA (TFIIH complex subunit)
- CAALFM_C503560WA (uncharacterized protein)
- CGA1
- CAALFM_CR05910WA (uncharacterized protein)
- PSF2 (DNA replication protein)
- TAF60 (Taf60p)
- CAALFM_C600640CA (TFIIH/NER complex subunit)
- CAALFM_C303930WA (uncharacterized protein)
- CAALFM_CR05560WA (TFIIH/NER complex subunit)
- CDC73 (Cdc73p)
- TAF10
- RPB4 (DNA-directed RNA polymerase II subunit)
- RPC10 (DNA-directed RNA polymerase core subunit)
- RPD3 (Rpd3p)
- CAALFM_C210700CA (uncharacterized protein)
- TAF12L
- TAF145 (Taf145p)
- HAT2 (Hat2p)
- CAALFM_C110120CA (transcription factor TFIIE subunit)
- SPT5 (transcription elongation factor)
- SPP1 (Spp1p)
- CAALFM_C101820CA (TFIIH complex kinase subunit)
- HRT1 (SCF ubiquitin ligase complex subunit)
- CAALFM_C205510CA (uncharacterized protein)
- CAALFM_C207200WA (DNA-directed RNA polymerase II core subunit)
- CAALFM_C204780WA (uncharacterized protein)
- UME1 (Ume1p)
- CAALFM_C202500WA (TATA-binding protein-associated factor TAF7)
- CAALFM_CR04450CA (chromatin modification protein)
- PSF1 (DNA replication protein)
- CAALFM_C200220CA (transcription factor IIF subunit)
- RPB7 (DNA-directed RNA polymerase II subunit)
- EAF3 (Eaf3p)
- RPB11 (DNA-directed RNA polymerase II core subunit)
- CAALFM_C503830CA (chromatin modification protein)
- CAALFM_C107280CA (TFIIH complex subunit)
- SPT4
- POB3 (FACT complex subunit)
- CAALFM_C209880CA (uncharacterized protein)
- CAALFM_C302260CA (cyclin-dependent serine/threonine protein kinase)
- SPT6 (chromatin-remodeling histone chaperone)

GO term: nucleoplasm
That part of the nuclear content other than the chromosomes or the nucleolus.
Identifier: GO:0005654
Parent terms: is a cellular anatomical structure; part of nuclear lumen
Child terms with annotated genes: histone deacetylase complex (33); nuclear pre-replicative complex (2); transcription elongation factor complex (15); nuclear body (10); DNA replication preinitiation complex (8); histone methyltransferase complex (6); nuclear DNA-directed RNA polymerase complex (52)
